# UV protection

Organism: Mus musculus
Source: Gene Ontology annotations
Aspect: biological process
Evidence codes: IDA direct assay; IEA electronic annotation; IGI genetic interaction; IMP mutant phenotype; ISO sequence orthology; ISS sequence or structural similarity

Any process in which an organism or cell protects itself from ultraviolet radiation (UV), which may also result in resistance to repeated exposure to UV.

Genes annotated directly (6):
- Ercc1 (excision repair cross-complementing rodent repair deficiency, complementation group 1): acts upstream of or within, IMP PMID:10454634; IMP PMID:16682947; IMP PMID:8275084
- Ercc2 (excision repair cross-complementing rodent repair deficiency, complementation group 2): acts upstream of or within, IMP PMID:9651581; ISO
- Ercc3 (excision repair cross-complementing rodent repair deficiency, complementation group 3): acts upstream of or within, IGI with UniProtKB:A0MQ57 PMID:1747940
- Ercc4 (excision repair cross-complementing rodent repair deficiency, complementation group 4): acts upstream of or within, IMP PMID:14729965
- Ercc5 (excision repair cross-complementing rodent repair deficiency, complementation group 5): acts upstream of or within, IMP PMID:7510366; IDA PMID:8703115; ISO
- Sdf4 (stromal cell derived factor 4): involved in, ISO; ISS PMID:18355758

Genes annotated directly: involved in, IEA; ISO (5):
Aldh3a1 Cat Gpx1 Mfap4 Xpa

Identifier: GO:0009650
Synonyms: ultraviolet protection
Parent terms: is a response to UV
